Organism: Mus musculus
Source: MSigDB 2026.2.Mm, Mammalian Phenotype Ontology

Members (15):
Ank1 Bpgm Ccdc88b Icam1 Ifng Il13 Il6ra Jak3 Mrc1 Nkg7 Pklr Rnf123 Rtp4 Trim25 Usp15

Gene set: MP_DECREASED_SUSCEPTIBILITY_TO_PARASITIC_INFECTION_INDUCED_MORBIDITY_MORTALITY
decreased likelihood that an organism will display the expected moribund state caused by a parasitic invasion or from components of or toxins produced by parasites
Exact source: MP:0010751
